Structure: vestibuloauditory system (part 1 of 3)
Species: Xenopus laevis
Database: Alliance of Genome Resources curated wild-type expression
Description: The sensory system used for balance and hearing.
Identifier: XAO:0003195
Parent terms: is a sensory system

Genes expressed here (855):
- sema4c.L: (NF stage 28, RNA in situ) PMID:18985750
- atoh7.S (atonal bHLH transcription factor 7 S homeolog): (NF stage 33 and 34, RNA in situ) PMID:19736324
- smad4.L: (NF stage 26 to 32, RNA in situ) PMID:28634230; (NF stage 31, RNA in situ) PMID:10207044
- klhl25.L: (NF stage 24 to 32, RNA in situ) PMID:12972004
- btaf1.L: (NF stage 29 and 30, RNA in situ) PMID:14729263; (NF stage 28 to 35/36, RNA in situ) PMID:14729263
- XB5802829.S: (NF stage 29 and 30, RNA in situ) PMID:7585965
- dock1.L: (NF stage 32, RNA in situ) PMID:25516973
- jun.L: (NF stage 25 to 32, RNA in situ) PMID:11044605
- hdac3.S: (NF stage 26 to 32, RNA in situ) PMID:28634230
- wnt3a.S (Wnt family member 3A S homeolog): (NF stage 35 and 36, RNA in situ) PMID:12921735; (NF stage 35 and 36, RNA in situ) PMID:20201105; 6 more
- enpp4.L: (NF stage 32, RNA in situ) PMID:19598106
- maml1.L: (NF stage 35 and 36, RNA in situ) PMID:14584777; (NF stage 25, RNA in situ) PMID:14584777
- sox21.L: (NF stage 28, RNA in situ) PMID:27576864
- smarcad1.L: (NF stage 28 to 35/36, RNA in situ) PMID:14729263
- nup188.S: (NF stage 33 and 34, RNA in situ) PMID:21282601
- kif13b.L: (NF stage 28, RNA in situ) PMID:21029731
- shisa2.L: (NF stage 35 and 36, RNA in situ) PMID:16741873; (NF stage 33 and 34, RNA in situ) PMID:17065233
- rnf146.S: (NF stage 28, RNA in situ) PMID:28807725
- mturn.S (maturin, neural progenitor differentiation regulator homolog (Xenopus) S homeolog): (NF stage 31, RNA in situ) PMID:24095902
- six2.L: (NF stage 39, RNA in situ) PMID:11231090; (NF stage 20, RNA in situ) PMID:11231090; 1 more
- ifitm1.S: (NF stage 28, RNA in situ) PMID:15977180
- shroom1.L: (NF stage 22, RNA in situ) PMID:19384856; (NF stage 25, RNA in situ) PMID:19384856; 1 more
- serpine2.L: (NF stage 11 to 26, RNA in situ) PMID:16172975; (NF stage 25, RNA in situ) PMID:16797167; 3 more
- gpam.S: (NF stage 40, RNA in situ) PMID:22564474; (NF stage 37 and 38, RNA in situ) PMID:22564474; 4 more
- cry1.L: (NF stage 35 and 36 to 37/38, RNA in situ) PMID:25238599; (NF stage 35 and 36, RNA in situ) PMID:25238599
- ptpra.S: (NF stage 27 to 32, RNA in situ) PMID:9671944; (NF stage 32, RNA in situ) PMID:9671944
- med27.L: (NF stage 29 and 30, RNA in situ) PMID:12112470
- zfand6.S: (NF stage 32, RNA in situ) PMID:24623074
- gbx2.2.L: (NF stage 22 to 23, RNA in situ) PMID:8652408; (NF stage 31, RNA in situ) PMID:8652408
- gpm6b.S: (NF stage 29 and 30 to 55, RNA in situ) PMID:10888738
- egr2.L: (NF stage 22, RNA in situ) PMID:16413488
- tbx20.L: (NF stage 40, RNA in situ) PMID:16477648
- six4.L (SIX homeobox 4 L homeolog): (NF stage 33 and 34, RNA in situ) PMID:11231090; (NF stage 26, RNA in situ) PMID:11231090; 1 more
- vangl2.L: (NF stage 35 and 36, RNA in situ) PMID:22028899
- s1pr5.L: (NF stage 32, RNA in situ) PMID:20712001; (NF stage 37 and 38, RNA in situ) PMID:20712001; 3 more
- musk.S: (NF stage 28, RNA in situ) PMID:10051737
- smurf1.L: (NF stage 26, RNA in situ) PMID:23475958
- tcp1.S: (NF stage 22 to 23, RNA in situ) PMID:26009237
- hprt1.L: (NF stage 24 to 33/34, RNA in situ) PMID:25403746
- alx4.L: (NF stage 35 and 36, RNA in situ) PMID:29896701
- agr2.L: (NF stage 32, RNA in situ) PMID:12711553
- slc31a1.L (solute carrier family 31 (copper transporter), member 1 L homeolog): (NF stage 32, RNA in situ) PMID:17620605
- prps1.L: (NF stage 33 and 34, RNA in situ) PMID:19681139
- nubp1.L: (NF stage 29 and 30, RNA in situ) PMID:23685253
- lrig3.S: (NF stage 29 and 30, RNA in situ) PMID:15614765
- csnk2b.S: (NF stage 20 to 28, RNA in situ) PMID:21089078
- tpbg.S: (NF stage 31, RNA in situ) PMID:22100263; (NF stage 24, RNA in situ) PMID:22100263
- pias3.L: (NF stage 28, RNA in situ) PMID:21780242
- hif1a.L (hypoxia inducible factor 1 subunit alpha L homeolog): (NF stage 23 to 33/34, RNA in situ) PMID:18303027; (NF stage 33 and 34, RNA in situ) PMID:18303027; 2 more
- slc43a2.L (solute carrier family 43 (amino acid system L transporter), member 2 L homeolog): (NF stage 37 and 38, RNA in situ) PMID:21069826; (NF stage 24, RNA in situ) PMID:21069826
- ppia.L: (NF stage 26 to 39, RNA in situ) PMID:15533818; (NF stage 15 to 39, RNA in situ) PMID:15533818
- eif5b.L (eukaryotic translation initiation factor 5B L homeolog): (NF stage 20 to 25, RNA in situ) PMID:21069826; (NF stage 33 and 34, RNA in situ) PMID:21069826; 1 more
- drg1.L: (NF stage 27, RNA in situ) PMID:14644502; (NF stage 22, RNA in situ) PMID:8179998; 2 more
- mmp16.L: (NF stage 15 to 33/34, RNA in situ) PMID:16609697
- pou4f1.L: (NF stage 28, RNA in situ) PMID:27576864
- socs3.L: (NF stage 24, RNA in situ) PMID:25403746; (NF stage 24 to 33/34, RNA in situ) PMID:25403746; 1 more
- cby1.S: (NF stage 28, RNA in situ) PMID:25220153; (NF stage 28 to 29/30, RNA in situ) PMID:25220153
- tp53bp2.L: (NF stage 26 to 32, RNA in situ) PMID:28634230
- arnt.S: (NF stage 28, RNA in situ) PMID:11578881; (NF stage 35 and 36, RNA in situ) PMID:11578881
- hace1.L: (NF stage 28 to 40, RNA in situ) PMID:27653971; (NF stage 28 to 42, RNA in situ) PMID:27653971
- fgf8.L: (NF stage 33 and 34, RNA in situ) PMID:15254904; (NF stage 33 and 34, RNA in situ) PMID:9441681; 5 more
- rnf128.L: (NF stage 39, RNA in situ) PMID:12435366; (NF stage 42, RNA in situ) PMID:12435366; 1 more
- myo10.L: (NF stage 31 to 32, RNA in situ) PMID:19718754; (NF stage 35 and 36, RNA in situ) PMID:19718754; 2 more
- pacsin3.S: (NF stage 29 and 30, RNA in situ) PMID:15763213
- sox8.L: (NF stage 35 and 36, RNA in situ) PMID:16943273; (NF stage 25, RNA in situ) PMID:16943273
- sfrp2.S: (NF stage 28, RNA in situ) PMID:15977180; (NF stage 29 and 30, RNA in situ) PMID:15614765
- fbxo7.L: (NF stage 29 and 30, RNA in situ) PMID:26327321
- enox1.S: (NF stage 32, RNA in situ) PMID:21526205
- nipsnap1.L: (NF stage 35 and 36, RNA in situ) PMID:21896182
- ptf1a.L: (NF stage 32, RNA in situ) PMID:19334283
- tent5a.L: (NF stage 28, RNA in situ) PMID:30291163
- phf20l1.L: (NF stage 28, RNA in situ) PMID:18472403
- hunk.L: (NF stage 29 and 30, RNA in situ) PMID:16790480
- chfr.L: (NF stage 26 to 32, RNA in situ) PMID:28634230
- nuak1.L (NUAK family kinase 1 L homeolog): (NF stage 29 and 30, RNA in situ) PMID:16790480
- mtss1.2.L: (NF stage 28 to 35/36, RNA in situ) PMID:21471152; (NF stage 35 and 36, RNA in situ) PMID:21471152
- atf4.L: (NF stage 33 and 34, RNA in situ) PMID:22006799; (NF stage 31, RNA in situ) PMID:22006799
- adamts9.L (ADAM metallopeptidase with thrombospondin type 1 motif 9 L homeolog): (NF stage 35 and 36 to 37/38, RNA in situ) PMID:29935379
- per1.L: (NF stage 27 to 28, RNA in situ) PMID:18716681; (NF stage 37 and 38, RNA in situ) PMID:18716681
- gli1.L: (NF stage 35 and 36, RNA in situ) PMID:16687448
- tmem79.L: (NF stage 23, RNA in situ) PMID:32924931; (NF stage 35 and 36, RNA in situ) PMID:32924931
- gsk3a.L: (NF stage 25, RNA in situ) PMID:29555900
- adam19.S: (NF stage 22 to 44, RNA in situ) PMID:19027850
- elavl4.L: (NF stage 33 and 34, RNA in situ) PMID:10473128
- usf1.S: (NF stage 33 and 34, RNA in situ) PMID:18585979; (NF stage 25 to 33/34, RNA in situ) PMID:18585979; 1 more
- hnrnpc.L: (NF stage 32, RNA in situ) PMID:18521943
- ism1.L: (NF stage 27 to 29/30, RNA in situ) PMID:12128218; (NF stage 28, RNA in situ) PMID:29162626; 2 more
- rps3.L: (NF stage 32, RNA in situ) PMID:9375795; (NF stage 25 to 32, RNA in situ) PMID:9375795; 2 more
- dnah5.L: (NF stage 33 and 34, RNA in situ) PMID:19450574
- runx3.L: (NF stage 40, RNA in situ) PMID:20433948
- fzd4.S: (NF stage 35 and 36, RNA in situ) PMID:22028899; (NF stage 32, RNA in situ) PMID:16236168
- fmr1.L: (NF stage 28, RNA in situ) PMID:20197067; (NF stage 26, RNA in situ) PMID:16281176; 2 more
- tcf7.S: (NF stage 32, RNA in situ) PMID:12711535; (NF stage 32, RNA in situ) PMID:21896182
- sema3d.S: (NF stage 29 and 30, RNA in situ) PMID:18985750
- ckb.L: (NF stage 33 and 34, RNA in situ) PMID:19681139
- lgals4.2.L: (NF stage 33 and 34, RNA in situ) PMID:17706467
- nrarp.S: (NF stage 29 and 30, RNA in situ) PMID:11744373
- vax1.L: (NF stage 23, RNA in situ) PMID:11118895
- c3.L (complement C3 L homeolog): (NF stage 27, RNA in situ) PMID:18956346; (NF stage 28, RNA in situ) PMID:15977180
- tbx6r.L (T-box 6 related L homeolog): (NF stage 35 and 36, RNA in situ) PMID:17051478
- ngfr.L: (NF stage 39 to 46, RNA in situ) PMID:11598917
- arrb2.L: (NF stage 33 and 34, RNA in situ) PMID:25403746
- pgam1.L: (NF stage 33 and 34, RNA in situ) PMID:29158442
- zc3h15.L: (NF stage 32, RNA in situ) PMID:15676025
- sox4.L: (NF stage 31, RNA in situ) PMID:23874955; (NF stage 41, RNA in situ) PMID:23874955; 2 more
- homez.L (homeobox and leucine zipper encoding L homeolog): (NF stage 32, RNA in situ) PMID:22001922
- elavl3.L: (NF stage 33 and 34, RNA in situ) PMID:19736324; (NF stage 32, RNA in situ) PMID:18627098
- sufu.L: (NF stage 32, RNA in situ) PMID:21839734
- cacna1a.S (calcium channel, voltage-dependent, P/Q type, alpha 1A subunit S homeolog): (NF stage 35 and 36 to 37/38, RNA in situ) PMID:19795515
- chd4.L (chromodomain helicase DNA binding protein 4 L homeolog): (NF stage 28 to 35/36, RNA in situ) PMID:14729263
- neff1.L (neuronal intermediate filament family member 1 L homeolog): (NF stage 66, RNA in situ) PMID:8989651; (NF stage 33 and 34 to 35/36, RNA in situ) PMID:10870090
- dvl1.L: (NF stage 23, RNA in situ) PMID:19618470
- celf5.S: (NF stage 29 and 30, RNA in situ) PMID:19757395; (NF stage 35 and 36, RNA in situ) PMID:19757395
- fst.L: (NF stage 33 and 34, RNA in situ) PMID:15893974
- ina.S: (NF stage 66, RNA in situ) PMID:8989651; (NF stage 33 and 34 to 35/36, RNA in situ) PMID:10870090
- sema3c.S: (NF stage 28 to 32, RNA in situ) PMID:18985750; (NF stage 28, RNA in situ) PMID:18985750
- has3.S: (NF stage 18, RNA in situ) PMID:15053979; (NF stage 23, RNA in situ) PMID:15053979; 3 more
- akirin2.L: (NF stage 33 and 34, RNA in situ) PMID:28193841; (NF stage 29 and 30, RNA in situ) PMID:28193841
- fyn.L: (NF stage 31, RNA in situ) PMID:19123139
- pcdh8.L: (NF stage 27, RNA in situ) PMID:16741873; (NF stage 23, RNA in situ) PMID:24339193; 3 more
- XB5904899.L: (NF stage 32, RNA in situ) PMID:25690332
- aadat.S: (NF stage 33 and 34, RNA in situ) PMID:15893974; (NF stage 18, RNA in situ) PMID:15893974
- lemd3.S: (NF stage 27, RNA in situ) PMID:12642484
- obscn.L: (NF stage 27, RNA in situ) PMID:22826267
- ccdc50.L: (NF stage 35 and 36, RNA in situ) PMID:15254896; (NF stage 24, RNA in situ) PMID:15254896; 1 more
- rnmt.L (RNA (guanine-7-) methyltransferase L homeolog): (NF stage 29 and 30, RNA in situ) PMID:27002806; (NF stage 35 and 36, RNA in situ) PMID:27002806
- crabp2.L: (NF stage 33 and 34, RNA in situ) PMID:20969978
- igfbp4.L: (NF stage 37 and 38, RNA in situ) PMID:18528331
- smad2.S: (NF stage 37 and 38, RNA in situ) PMID:15496439; (NF stage 25 to 28, RNA in situ) PMID:15496439; 1 more
- tcf3.L: (NF stage 33 and 34, RNA in situ) PMID:24801179; (NF stage 22, RNA in situ) PMID:9739131
- tnfaip1.L: (NF stage 23 to 25, RNA in situ) PMID:24155242; (NF stage 32, RNA in situ) PMID:24155242
- smad1.S: (NF stage 29 and 30, RNA in situ) PMID:9076683
- cyp26c1.S: (NF stage 28, RNA in situ) PMID:18956319; (NF stage 33 and 34, RNA in situ) PMID:18956319
- gli2.S: (NF stage 41, RNA in situ) PMID:12620982
- tubb2b.L (tubulin beta 2B class IIb L homeolog): (NF stage 25, RNA in situ) PMID:10603358
- spred2.S: (tailbud stage, RNA in situ) PMID:15866160
- trpv2.L: (NF stage 35 and 36, RNA in situ) PMID:30326274; (NF stage 29 and 30, RNA in situ) PMID:30326274; 1 more
- nkx2-5.L: (NF stage 33 and 34, RNA in situ) PMID:19765572
- pou3f3.L: (NF stage 33 and 34, RNA in situ) PMID:29877572; (NF stage 25, RNA in situ) PMID:29877572
- wnt11.S: (NF stage 28, RNA in situ) PMID:15893974
- fzd7.L: (NF stage 32, RNA in situ) PMID:23482489; (NF stage 29 and 30, RNA in situ) PMID:10446283; 4 more
- csnk2a1.S (casein kinase 2, alpha 1 polypeptide S homeolog): (NF stage 29 and 30, RNA in situ) PMID:15893974
- sox12.S: (NF stage 28, RNA in situ) PMID:25286121; (NF stage 26 to 28, RNA in situ) PMID:25286121
- hdgf.L: (NF stage 35 and 36, RNA in situ) PMID:18094028
- senp1.S: (NF stage 41, RNA in situ) PMID:15298680; (NF stage 28, RNA in situ) PMID:15298680; 1 more
- cltrn.L: (NF stage 29 and 30 to 39, RNA in situ) PMID:18226983
- spry1.L: (NF stage 32, RNA in situ) PMID:21062861; (NF stage 32, RNA in situ) PMID:24823862; 1 more
- celf1.L: (NF stage 35 and 36, RNA in situ) PMID:19757395; (NF stage 29 and 30, RNA in situ) PMID:19757395
- prdx5.L: (NF stage 27 to 28, RNA in situ) PMID:21920462; (NF stage 33 and 34, RNA in situ) PMID:21920462
- smurf2.S: (NF stage 26, RNA in situ) PMID:23475958; (NF stage 22 to 35/36, RNA in situ) PMID:22674516
- smarca4.L: (NF stage 28 to 32, RNA in situ) PMID:14729263
- nkx6-3.L: (NF stage 2 (2-cell) to 44, RNA in situ) PMID:17450377
- bmal2.L (basic helix-loop-helix ARNT like 2 L homeolog): (NF stage 23, RNA in situ) PMID:12204251
- ventx2.S: (NF stage 29 and 30, RNA in situ) PMID:10330491
- noct.L: (NF stage 39, RNA in situ) PMID:18716681; (NF stage 28, RNA in situ) PMID:18716681
- sox2.L: (NF stage 33 and 34 to 35/36, RNA in situ) PMID:22791896; (NF stage 28, RNA in situ) PMID:24219979; 11 more
- pcsk7.L: (NF stage 32, RNA in situ) PMID:22761776; (NF stage 26, RNA in situ) PMID:22761776
- nr2e3.S: (NF stage 29 and 30 to 31, RNA in situ) PMID:17486544
- atoh1.L: (NF stage 28 to 32, RNA in situ) PMID:27576864; (NF stage 28, RNA in situ) PMID:27576864; 1 more
- hmg20a.L: (NF stage 33 and 34, RNA in situ) PMID:36709316
- nr2e1.S: (NF stage 35 and 36, RNA in situ) PMID:17486544; (NF stage 33 and 34, RNA in situ) PMID:17486544
- bcar1.L: (NF stage 33 and 34, RNA in situ) PMID:26631802
- fubp1.L (far upstream element binding protein 1 L homeolog): (NF stage 33 and 34, RNA in situ) PMID:12403722
- odad4.L: (NF stage 35 and 36, RNA in situ) PMID:22227339
- kcnj5.L: (NF stage 28 to 29/30, RNA in situ) PMID:12454924
- hnrnpl.L: (NF stage 32, RNA in situ) PMID:18521943
- s1pr1.L: (NF stage 27, RNA in situ) PMID:20712001; (NF stage 32, RNA in situ) PMID:20712001; 1 more
- atp1b1.L: (NF stage 25 to 39, RNA in situ) PMID:11686233; (NF stage 19 to 25, RNA in situ) PMID:11686233
- fbxo46.L (F-box protein 46 L homeolog): (NF stage 29 and 30, RNA in situ) PMID:26327321
- id4.S: (NF stage 22, RNA in situ) PMID:14651922
- tyro3.L: (NF stage 40, RNA in situ) PMID:12034491
- wbp11.S: (NF stage 29 and 30, RNA in situ) PMID:25209246
- foxp1.S: (NF stage 31, RNA in situ) PMID:15744668
- clcnkb.L: (NF stage 37 and 38, RNA in situ) PMID:16531124; (NF stage 39, RNA in situ) PMID:37794075; 1 more
- hoxb5.L: (NF stage 29 and 30, RNA in situ) PMID:28791673
- rfx2.S: (NF stage 28, RNA in situ) PMID:22227339; (NF stage 26, RNA in situ) PMID:22227339; 1 more
- adrm1.S: (NF stage 35 and 36, RNA in situ) PMID:10610020
- tsc22d1.L (TSC22 domain family member 1 L homeolog): (NF stage 24, RNA in situ) PMID:15610143; (NF stage 32, RNA in situ) PMID:15610143
- bmpr1a.S: (NF stage 35 and 36, RNA in situ) PMID:26780949; (NF stage 28 to 29/30, RNA in situ) PMID:17294367
- lmo1.L: (NF stage 25, RNA in situ) PMID:10603358
- usp7.S: (NF stage 26 to 32, RNA in situ) PMID:28634230
- kansl2.S: (NF stage 29 and 30, RNA in situ) PMID:15893974
- spry3.S (sprouty RTK signaling antagonist 3 S homeolog): (NF stage 40, RNA in situ) PMID:21062861; (NF stage 32, RNA in situ) PMID:24823862
- furin.L: (NF stage 28 to 32, RNA in situ) PMID:15844195
- clock.L: (NF stage 35 and 36 to 37/38, RNA in situ) PMID:25238599
- tacc3.L: (NF stage 25 to 35/36, RNA in situ) PMID:31031646
- hltf.L: (NF stage 28 to 35/36, RNA in situ) PMID:14729263; (NF stage 35 and 36, RNA in situ) PMID:14729263
- rtn3.L: (NF stage 29 and 30, RNA in situ) PMID:15765506
- pbrm1.L: (NF stage 26 to 32, RNA in situ) PMID:28634230
- irx5.L: (NF stage 22 to 44, RNA in situ) PMID:18472403; (NF stage 26, RNA in situ) PMID:19268445
- sh3bp5l.L: (NF stage 26 to 29/30, RNA in situ) PMID:17981148
- enah.L: (NF stage 28, RNA in situ) PMID:15778995; (NF stage 35 and 36, RNA in situ) PMID:15778995
- ihh.S: (NF stage 28, RNA in situ) PMID:7671800
- mt-cyb: (NF stage 29 and 30, RNA in situ) PMID:19347954
- rspo2.L: (NF stage 32, RNA in situ) PMID:33149137
- ubtf.L (upstream binding transcription factor L homeolog): (NF stage 26, RNA in situ) PMID:35041640; (NF stage 33 and 34, RNA in situ) PMID:35041640
- cops2.L: (NF stage 29 and 30, RNA in situ) PMID:18472403
- irx4.L: (NF stage 26, RNA in situ) PMID:19268445
- cry2.S (cryptochrome circadian regulator 2 S homeolog): (NF stage 35 and 36 to 37/38, RNA in situ) PMID:25238599; (NF stage 35 and 36, RNA in situ) PMID:25238599
- dlx6.L: (NF stage 35 and 36, RNA in situ) PMID:25446275
- taf1b.L: (NF stage 32, RNA in situ) PMID:21896182
- hes5.L: (NF stage 28, RNA in situ) PMID:22954963
- gli2.L: (NF stage 41, RNA in situ) PMID:12620982; (NF stage 32, RNA in situ) PMID:30086335
- pten.L: (NF stage 26 to 32, RNA in situ) PMID:28634230
- hmgn1.L: (NF stage 28, RNA in situ) PMID:18687117
- mab21l3.S: (NF stage 35 and 36, RNA in situ) PMID:21069826
- mustn1.L: (NF stage 39, RNA in situ) PMID:22281807
- zfpm1.L: (NF stage 27, RNA in situ) PMID:10769228; (NF stage 26 to 27, RNA in situ) PMID:23637333
- prdm1.L: (NF stage 22 to 40, RNA in situ) PMID:30157169
- rps15a.L (ribosomal protein S15a L homeolog): (NF stage 32, RNA in situ) PMID:9375795
- dlx4.S (distal-less homeobox 4 S homeolog): (NF stage 33 and 34, RNA in situ) PMID:25446275; (NF stage 35 and 36 to 37/38, RNA in situ) PMID:25446275
- dio2.L: (NF stage 35 and 36, RNA in situ) PMID:14729480
- ssr3.S: (NF stage 33 and 34, RNA in situ) PMID:15968585; (NF stage 25, RNA in situ) PMID:15968585
- wnt5a.L: (NF stage 28, RNA in situ) PMID:21663658
- dnajc27.L: (NF stage 28, RNA in situ) PMID:11960701
- frs2.L: (NF stage 26, RNA in situ) PMID:11836786; (NF stage 29 and 30, RNA in situ) PMID:11836786
- scp2.L: (NF stage 35 and 36, RNA in situ) PMID:25127994
- kidins220.L: (NF stage 35 and 36, RNA in situ) PMID:24307304
- pcdh7.L: (NF stage 28, RNA in situ) PMID:9512415
- cdc45.L: (NF stage 22, RNA in situ) PMID:15533822
- nono.L: (NF stage 23, RNA in situ) PMID:22252489
- bmp7.L: (NF stage 32, RNA in situ) PMID:17294367
- fzd6.S: (NF stage 25, RNA in situ) PMID:22028899; (NF stage 35 and 36, RNA in situ) PMID:22028899
- cldn1.S: (NF stage 29 and 30, RNA in situ) PMID:20576541
- foxj1.2.L: (NF stage 28, RNA in situ) PMID:16461016; (NF stage 35 and 36, RNA in situ) PMID:16461016
- ednra.L: (NF stage 33 and 34, RNA in situ) PMID:27677704; (NF stage 31, RNA in situ) PMID:27677704; 5 more
- hoxb3.S: (NF stage 25, RNA in situ) PMID:7813770
- dag1.L: (NF stage 27, RNA in situ) PMID:19086027; (NF stage 28, RNA in situ) PMID:18377887; 4 more
- unc5b.L: (NF stage 28, RNA in situ) PMID:12351179; (NF stage 26, RNA in situ) PMID:12351179
- chd1.L: (NF stage 29 and 30, RNA in situ) PMID:32918369
- smarca2.L: (NF stage 28 to 35/36, RNA in situ) PMID:14729263; (NF stage 32, RNA in situ) PMID:14729263
- anos1.L: (NF stage 27, RNA in situ) PMID:29277616
- ube2c.S (ubiquitin conjugating enzyme E2 C S homeolog): (NF stage 26 to 32, RNA in situ) PMID:28634230
- lef1.L: (NF stage 22, RNA in situ) PMID:9739131; (NF stage 26 to 28, RNA in situ) PMID:20171202; 1 more
- ntrk3.L: (NF stage 28, RNA in situ) PMID:30917309
- aifm2.S (AIF family member 2 S homeolog): (NF stage 28, RNA in situ) PMID:15254896; (NF stage 33 and 34 to 37/38, RNA in situ) PMID:15254896; 1 more
- cnr1.S (cannabinoid receptor 1 (brain) S homeolog): (NF stage 33 and 34, RNA in situ) PMID:25652037
- gins4.L: (NF stage 22, RNA in situ) PMID:15533822; (NF stage 37 and 38, RNA in situ) PMID:15533822; 2 more
- znrf3.L: (NF stage 32, RNA in situ) PMID:33149137
- banf2.L: (NF stage 28, RNA in situ) PMID:19167377
- ccnf.L: (NF stage 29 and 30, RNA in situ) PMID:26327321
- cbx4.S: (NF stage 28, RNA in situ) PMID:8555110
- csk.S: (NF stage 28 to 31, RNA in situ) PMID:19123139; (NF stage 28, RNA in situ) PMID:19123139
- dlx3.S: (NF stage 32 to 33/34, RNA in situ) PMID:15223346; (NF stage 35 and 36 to 37/38, RNA in situ) PMID:25446275; 2 more
- xxylt1.S: (NF stage 24 to 33/34, RNA in situ) PMID:25403746
- pou2f1.S: (NF stage 41, RNA in situ) PMID:7542467; (NF stage 28, RNA in situ) PMID:7542467; 1 more
- sox2.S: (NF stage 28, RNA in situ) PMID:27576864; (NF stage 25, RNA in situ) PMID:28782045
- foxg1.L: (NF stage 35 and 36, RNA in situ) PMID:16936074; (NF stage 16 to 23, RNA in situ) PMID:15656969; 3 more
- nme2.L: (NF stage 33 and 34, RNA in situ) PMID:19123928; (NF stage 16 to 28, RNA in situ) PMID:9496785
- slc9a1.S: (NF stage 29 and 30, RNA in situ) PMID:18492243
- col2a1.L: (NF stage 33 and 34, RNA in situ) PMID:17474117; (NF stage 41, RNA in situ) PMID:17474117; 3 more
- lyn.L: (NF stage 28 to 31, RNA in situ) PMID:19123139
- tbxt.S: (NF stage 33 and 34, RNA in situ) PMID:22285814
- dbn1.S: (NF stage 22 to 23, RNA in situ) PMID:18007592
- nucleolin.L: (NF stage 32, RNA in situ) PMID:35041640
- trpm7.L: (NF stage 35 and 36, RNA in situ) PMID:21145885
- acan.L: (NF stage 41, RNA in situ) PMID:22764049
- snrpe.L: (NF stage 28, RNA in situ) PMID:15893974
- ebf3.L: (NF stage 24, RNA in situ) PMID:11336510; (NF stage 28, RNA in situ) PMID:11336510; 3 more
- prkd1.L: (NF stage 29 and 30, RNA in situ) PMID:15893974
- rbm17.L: (NF stage 37 and 38, RNA in situ) PMID:15254896; (NF stage 28, RNA in situ) PMID:15254896
- wdr54.L: (NF stage 28, RNA in situ) PMID:15977180
- h3-3b.S: (NF stage 28, RNA in situ) PMID:22813747
- axin1.S: (NF stage 32, RNA in situ) PMID:10072781
- asxl3.L: (NF stage 35 and 36, RNA in situ) PMID:32132929
- fermt1.S (FERM domain containing kindlin 1 S homeolog): (NF stage 35 and 36, RNA in situ) PMID:21761481; (NF stage 28, RNA in situ) PMID:21761481
- slc20a1.L: (NF stage 37 and 38, RNA in situ) PMID:16531124; (NF stage 33 and 34, RNA in situ) PMID:16531124; 1 more
- fgfrl1.L (fibroblast growth factor receptor like 1 L homeolog): (NF stage 33 and 34, RNA in situ) PMID:15254904
- prdm1.S: (NF stage 26, RNA in situ) PMID:25690332
- tlx3.S: (NF stage 29 and 30, RNA in situ) PMID:9915574
- abi1.L: (NF stage 32, RNA in situ) PMID:22196400
- flvcr2.L: (NF stage 22 to 23, RNA in situ) PMID:18007592
- gnai3.S: (NF stage 35 and 36, RNA in situ) PMID:29530879
- dyrk1a.2.L: (NF stage 26 to 32, RNA in situ) PMID:28634230
- tmem69.L: (NF stage 35 and 36, RNA in situ) PMID:21069826
- hmx3.L: (NF stage 22 to 44, RNA in situ) PMID:15511636; (NF stage 26, RNA in situ) PMID:21663658
- slc4a4.L: (NF stage 35 and 36, RNA in situ) PMID:23362348; (NF stage 35 and 36, RNA in situ) PMID:18492243; 2 more
- phb1.L: (NF stage 28, RNA in situ) PMID:21062864
- shroom2.L: (NF stage 25, RNA in situ) PMID:19384856; (NF stage 25, RNA in situ) PMID:16987870; 2 more
- pax2.L: (NF stage 32, RNA in situ) PMID:37670778; (NF stage 32, RNA in situ) PMID:24370451; 42 more
- usp39.L: (NF stage 26 to 32, RNA in situ) PMID:28634230
- mcrs1.L: (NF stage 28, RNA in situ) PMID:21089078
- gadd45b.L: (NF stage 32, RNA in situ) PMID:21854844
- abl2.L: (NF stage 28, RNA in situ) PMID:22305799; (NF stage 22, RNA in situ) PMID:22305799
- cebpb.S: (NF stage 29 and 30, RNA in situ) PMID:9831641
- eya1.L: (NF stage 21 to 22, RNA in situ) PMID:15223346; (NF stage 41, RNA in situ) PMID:11335132; 8 more
- evx1.L: (NF stage 15 to 29/30, RNA in situ) PMID:9533951; (NF stage 29 and 30, RNA in situ) PMID:9533951
- igf2bp3.L: (NF stage 29 and 30 to 31, RNA in situ) PMID:10525193; (NF stage 28, RNA in situ) PMID:14522877; 1 more
- celf4.L: (NF stage 35 and 36, RNA in situ) PMID:19757395
